# PMID24900526C1

Organism: Homo sapiens
Source: Probes & Drugs

Targets (4):
- AMPC: biochemical pActivity 6.25
- GAA (alpha glucosidase): biochemical pActivity 5.35
- MMP1 (matrix metallopeptidase 1): biochemical pActivity 4.54
- MMP12 (matrix metallopeptidase 12): inhibitor; biochemical pActivity 6.54
